# gcn5

Organism: Homo sapiens
Source: Harmonizome dataset GeneRIF Biological Term Annotations
Set type: biological term
Association: gene-biological term associations from literature-supported statements describing functions of genes
Measurement: association by literature curation

Genes (25):
ATXN7, CCND1, CCNE1, CDC6, CDK9, CYBB, E2F1, GATA2, H1-4, H2AC20, H2BC21, KAT2A, KAT2B, MYC, NAA50, POLH, PPARGC1A, PPARGC1B, RELA, SUPT20H, SUPT7L, TP53, TRRAP, USP22, WDHD1
